# MAPKAPK3 human kinase ARCHS4 coexpression

Organism: Homo sapiens
Source: Enrichr library ARCHS4 Kinases Coexp
Set type: genes whose expression correlates most with the named gene across public RNA-seq samples
Resource: http://amp.pharm.mssm.edu/archs4

Genes (299):
NLRX1, DEF6, MYO1F, SBNO2, ESYT1, RCSD1, NRROS, VSIR, TBC1D2, UNC13D, SYK, C11orf21, TRPM2, CTDSP1, LRRC25, DOK3, ZBTB7B, RAPGEF1, OAZ1, ADGRE2, SCAMP2, CFP, GRK6, AIF1, CCDC69,
HRH2, PRAM1, PARVG, TBC1D10C, TIPE2, CAPG, MYO1G, KLF16, OGFR, TCIRG1, DPP7, MGAT1, IMPDH1, MAPKAPK2, DOCK8, SNAI3, CD68, GRK2, PYGL, WIPF1, STXBP2, AMPD2, FAM78A, SLC6A6, MCL1,
SIRPB2, PPP1R18, RNPEPL1, NR1H2, CISH, DIAPH1, MAP3K3, MBOAT7, COTL1, RIN3, ZYX, MAPK14, OGDH, CCM2, TRPV2, ADGRE5, SASH3, RGS19, CYBC1, TNFRSF1A, NFAM1, GSDMD, SLC16A3, EMB, PPM1M,
MYD88, RPS6KA1, CYBB, AP5B1, STK10, FKBP15, TMEM250, HCLS1, R3HDM4, SUN2, USP19, ITGB2, CAT, ADAM8, ZNF865, DNASE1L1, RASSF5, USF2, TFEC, GPSM3, HCK, STX11, BTK, NCKAP1L, TKT,
PLEKHO2, PLP2, PRKCD, KCNAB2, MAN2B1, NLRC4, RALY, FMNL1, XPO6, RFLNB, CCND3, PLCB2, GRN, DRAP1, RPS6KA4, WAS, DENND4B, GRB2, TYROBP, RASGRP2, DBNL, S1PR4, TBXAS1, LCP2, ARHGEF2,
SHKBP1, LAIR1, GMIP, MYO18A, TALDO1, LILRB3, CEBPB, AP5Z1, THEMIS2, CTSS, STK40, DNM2, TPM3, FHOD1, FLI1, PPP6R1, ARRB2, CD4, CYTH4, C5AR1, ARHGAP9, SH3BP1, DOCK2, FGD3, ANXA11,
EML3, C19orf38, PRMT2IP, CAPZB, PILRA, NCF4, FLOT2, CYBA, STING1, EMILIN2, SMAP2, TTC7A, CLCN7, PIK3R5, SIGLEC9, ZDHHC7, ISY1-RAB43, TYK2, IRAK3, TGFB1, ADCY7, CD53, DYSF, SIPA1, CLEC12A,
ATP2A3, ZNF710, ARL6IP4, PKN1, MACROH2A1, ITGAM, APBB1IP, ITGAX, CD300LB, CD244, EHBP1L1, MYO9B, PTAFR, TNFSF13, FERMT3, MAF1, SNX20, MAP3K11, IL17RA, EMP3, NADK, TAGLN2, TMEM102, FLII, TMEM164,
STAT5A, CTDP1, GNAI2, TRABD, LILRA1, LGALS9, AC018755.18, RAB5C, KLF13, HLA-E, RNF166, STX10, TLR2, LCP1, WDR1, ABTB1, CNPY3, DCAF15, FURIN, PTPN6, ESRRA, TSPO, IL6R, RNH1, RILP,
PNPLA6, LIMD2, PXN, PLBD1, SIGLEC5, HLA-B, FGR, CARD9, IRF5, CHST11, AOAH, CDC37, CORO1A, SH3BP5L, SZRD1, RASAL3, RHOG, VASP, ARHGAP30, SPN, RELT, CSNK1G2, ARPC4, RAC2, TLN1,
PPM1F, GPX1, OSCAR, ICAM3, TNFRSF1B, PSTPIP1, DGKZ, ARPC1B, EFHD2, NOD2, CSF2RB, LAPTM5, ARAF, SLC75A1, NCF2, PIK3CD, PPP4C, RAVER1, ARAP1, LRCH4, WDR81, HK3, CCR1, WDTC1, ARHGAP45,
FPGS, CSK, INPP5D, ARHGAP27, EIF3G, DPEP2, VAV1, P2RX1, RGS14, FES, YBX3, E2F4, STAT6, UBA7, CTDNEP1, SPI1, GNA15, ARHGAP4, ARHGEF1, NBEAL2, LSP1, ZNF524, TYMP, MSN
